Organism: Homo sapiens
Source: Harmonizome dataset GO Molecular Function Annotations 2015
Set type: molecular function

Genes (11):
ACP5, FTH1, FTHL17, FTL, FTMT, FXN, LTF, MELTF, MIOX, TF, TH

Set: ferric iron binding
Interacting selectively and non-covalently with ferric iron, Fe(III). (Gene Ontology, GO_0008199)
Link: http://amigo.geneontology.org/amigo/term/GO:0008199
